# Equinus calcaneus

Organism: Homo sapiens
Source: Human Phenotype Ontology gene annotations

Abnormal plantar flexion of the calcaneus relative to the longitudinal axis of the tibia. This results in the angle between the long axis of the tibia and the long axis of the heel bone (calcaneus) being greater than 90 degrees.

Genes with this phenotype in their diseases (8):
- AEBP1 (AE binding protein 1): Classical-like Ehlers-Danlos syndrome type 2 (ORPHA:536532, occasional)
- FBN1 (fibrillin 1): Marfan syndrome (OMIM:154700, 31/146)
- GJB2 (gap junction protein beta 2): KID syndrome (ORPHA:477, very rare)
- GJB6 (gap junction protein beta 6): KID syndrome (ORPHA:477, very rare)
- HADHA (hydroxyacyl-CoA dehydrogenase trifunctional multienzyme complex subunit alpha): Mitochondrial trifunctional protein deficiency (ORPHA:746, occasional)
- HADHB (hydroxyacyl-CoA dehydrogenase trifunctional multienzyme complex subunit beta): Mitochondrial trifunctional protein deficiency (ORPHA:746, occasional)
- HOXD10 (homeobox D10): congenital vertical talus (OMIM:192950)
- SYT1 (synaptotagmin 1): Infantile hypotonia-oculomotor anomalies-hyperkinetic movements-developmental delay syndrome (ORPHA:522077, occasional)

Identifier: HP:0008138
Synonyms: Equinus deformity of the calcaneus; Hindfoot equinus
Parent terms: is a Abnormality of the calcaneus; is a Hindfoot deformity
